Term: systemic scleroderma
Species: Homo sapiens
Database: DISEASES (Jensen lab), experiments channel; confidence from 1 to 5
Description: A scleroderma that is characterized by fibrosis (or hardening) of the skin and major organs, as well as vascular alterations, and autoantibodies.
Identifier: DOID:418
Synonyms: progressive scleroderma; progressive systemic sclerosis; scleroderma syndrome; systemic sclerosis
Parent terms: is a scleroderma
Child terms with annotated genes: limited scleroderma (5)

Genes annotated directly: confidence 1, TIGA (126):
- ACOX2 (acyl-CoA oxidase 2)
- ADM5 (adrenomedullin 5 (putative))
- ANKRD37 (ankyrin repeat domain 37)
- ARHGAP31 (Rho GTPase activating protein 31)
- ARL14 (ARF like GTPase 14)
- ARMC7 (armadillo repeat containing 7)
- ASCL2 (achaete-scute family bHLH transcription factor 2)
- BCL2L12 (BCL2 like 12)
- BCL9L (BCL9 like)
- C11orf21 (chromosome 11 open reading frame 21)
- C1QTNF2 (C1q and TNF related 2)
- C6orf15 (chromosome 6 open reading frame 15)
- CCDC110 (coiled-coil domain containing 110)
- CCDC116 (coiled-coil domain containing 116)
- CCDC69 (coiled-coil domain containing 69)
- CCHCR1 (coiled-coil alpha-helical rod protein 1)
- CD81 (CD81 molecule)
- CDC37 (cell division cycle 37, HSP90 cochaperone)
- CDHR5 (cadherin related family member 5)
- CFAP96 (cilia and flagella associated protein 96)
- CHD7 (chromodomain helicase DNA binding protein 7)
- CPT1C (carnitine palmitoyltransferase 1C)
- CRNN (cornulin)
- CRYBG1 (crystallin beta-gamma domain containing 1)
- CSF3 (colony stimulating factor 3)
- CXCR5 (C-X-C motif chemokine receptor 5)
- DDX6 (DEAD-box helicase 6)
- DEAF1 (DEAF1 transcription factor)
- DRD4 (dopamine receptor D4)
- EIF4H (eukaryotic translation initiation factor 4H)
- ELN (elastin)
- EPS8L2 (EPS8 signaling adaptor L2)
- FCGRT (Fc gamma receptor and transporter)
- FDX2 (ferredoxin 2)
- FLG (filaggrin)
- FLG2 (filaggrin 2)
- GGA3 (golgi associated, gamma adaptin ear containing, ARF binding protein 3)
- GRB2 (growth factor receptor bound protein 2)
- HECTD4 (HECT domain E3 ubiquitin protein ligase 4)
- HLA-DRB1 (major histocompatibility complex, class II, DR beta 1)
- HRAS (HRas proto-oncogene, GTPase)
- ICAM1 (intercellular adhesion molecule 1)
- ICAM3 (intercellular adhesion molecule 3)
- ICAM4 (intercellular adhesion molecule 4 (Landsteiner-Wiener blood group))
- ICAM5 (intercellular adhesion molecule 5)
- IGHD (immunoglobulin heavy constant delta)
- IKZF3 (IKAROS family zinc finger 3)
- IRF3 (interferon regulatory factor 3)
- IRF7 (interferon regulatory factor 7)
- ITGAD (integrin subunit alpha D)
- ITGAM (integrin subunit alpha M)
- ITGAX (integrin subunit alpha X)
- JAZF1 (JAZF zinc finger 1)
- JPT1 (Jupiter microtubule associated homolog 1)
- KCTD6 (potassium channel tetramerization domain containing 6)
- KIAA0319L (KIAA0319 like)
- KPNA4 (karyopherin subunit alpha 4)
- LAT2 (linker for activation of T cells family member 2)
- LIMK1 (LIM domain kinase 1)
- LMNTD2 (lamin tail domain containing 2)
- LRP2BP (LRP2 binding protein)
- LRRC56 (leucine rich repeat containing 56)
- MAGI3 (membrane associated guanylate kinase, WW and PDZ domain containing 3)
- MANBA (mannosidase beta)
- MED24 (mediator complex subunit 24)
- MIF4GD (MIF4G domain containing)
- MRPL4 (mitochondrial ribosomal protein L4)
- MRPS7 (mitochondrial ribosomal protein S7)
- NAB1 (NGFI-A binding protein 1)
- NCDN (neurochondrin)
- NEMP2 (nuclear envelope integral membrane protein 2)
- NFKB1 (nuclear factor kappa B subunit 1)
- NOSIP (nitric oxide synthase interacting protein)
- NT5C (5', 3'-nucleotidase, cytosolic)
- NUP85 (nucleoporin 85)
- OLFML3 (olfactomedin like 3)
- PDE4A (phosphodiesterase 4A)
- PHRF1 (PHD and ring finger domains 1)
- POGLUT1 (protein O-glucosyltransferase 1)
- POU5F1 (POU class 5 homeobox 1)
- PPCDC (phosphopantothenoylcysteine decarboxylase)
- PPIL2 (peptidylprolyl isomerase like 2)
- PRMT1 (protein arginine methyltransferase 1)
- PRMT2IP (PRMT2 interacting protein)
- PRR12 (proline rich 12)
- PRRG2 (proline rich and Gla domain 2)
- PSORS1C1 (psoriasis susceptibility 1 candidate 1)
- PSORS1C2 (psoriasis susceptibility 1 candidate 2)
- PTPN11 (protein tyrosine phosphatase non-receptor type 11)
- PTTG1 (PTTG1 regulator of sister chromatid separation, securin)
- PYDC1 (pyrin domain containing 1)
- RAB2A (RAB2A, member RAS oncogene family)
- RASSF7 (Ras association domain family member 7)
- RAVER1 (ribonucleoprotein, PTB binding 1)
- RCN3 (reticulocalbin 3)
- RIMBP3C (RIMS binding protein 3C)
- RPH3A (rabphilin 3A)
- RPL6 (ribosomal protein L6)
- RRAS (RAS related)
- SCAF1 (SR-related CTD associated factor 1)
- SCT (secretin)
- SDF2L1 (stromal cell derived factor 2 like 1)
- SLC25A19 (solute carrier family 25 member 19)
- SLC39A8 (solute carrier family 39 member 8)
- SLU7 (spliceosome associated SLU7)
- SNX25 (sorting nexin 25)
- SUMO2 (small ubiquitin like modifier 2)
- TCF19 (transcription factor 19)
- THRA (thyroid hormone receptor alpha)
- TMEM39A (transmembrane protein 39A)
- TMEM80 (transmembrane protein 80)
- TNFSF4 (TNF superfamily member 4)
- TREH (trehalase)
- TRIM72 (tripartite motif containing 72)
- TRPM5 (transient receptor potential cation channel subfamily M member 5)
- TSPAN32 (tetraspanin 32)
- TSSC4 (tumor suppressing subtransferable candidate 4)
- TYK2 (tyrosine kinase 2)
- UBE2L3 (ubiquitin conjugating enzyme E2 L3)
- UFSP2 (UFM1 specific peptidase 2)
- UPK2 (uroplakin 2)
- YDJC (YdjC chitooligosaccharide deacetylase homolog)
- YPEL1 (yippee like 1)
- ZBED8 (zinc finger BED-type containing 8)
- ZGLP1 (zinc finger GATA like protein 1)
- ZMYM4 (zinc finger MYM-type containing 4)

Genes annotated directly: confidence 2, TIGA (95):
- PIK3R2 (phosphoinositide-3-kinase regulatory subunit 2)
- PBX2 (PBX homeobox 2)
- MAST3 (microtubule associated serine/threonine kinase 3)
- SERBP1 (SERPINE1 mRNA binding protein 1)
- HLA-DPB1 (major histocompatibility complex, class II, DP beta 1)
- COL11A2 (collagen type XI alpha 2 chain)
- FKBPL (FKBP prolyl isomerase like)
- SMG7 (SMG7 nonsense mediated mRNA decay factor)
- BTNL2 (butyrophilin like 2)
- GSDMA (gasdermin A)
- TNFAIP3 (TNF alpha induced protein 3)
- SLC26A1 (solute carrier family 26 member 1)
- PDHB (pyruvate dehydrogenase E1 subunit beta)
- HLA-DOA (major histocompatibility complex, class II, DO alpha)
- CD247 (CD247 molecule)
- STAT1 (signal transducer and activator of transcription 1)
- GAK (cyclin G associated kinase)
- CREG1 (cellular repressor of E1A stimulated genes 1)
- PRDM1 (PR/SET domain 1)
- DNASE1L3 (deoxyribonuclease 1L3)
- HLA-DQB2 (major histocompatibility complex, class II, DQ beta 2)
- DGKQ (diacylglycerol kinase theta)
- PXK (PX domain containing serine/threonine kinase like)
- HLA-DRA (major histocompatibility complex, class II, DR alpha)
- CYP1A2 (cytochrome P450 family 1 subfamily A member 2)
- AGPAT1 (1-acylglycerol-3-phosphate O-acyltransferase 1)
- RSBN1 (round spermatid basic protein 1)
- SPMIP1 (sperm microtubule inner protein 1)
- HTD2 (hydroxyacyl-thioester dehydratase type 2)
- PRRT1 (proline rich transmembrane protein 1)
- RNF212 (ring finger protein 212)
- EDC3 (enhancer of mRNA decapping 3)
- FGFRL1 (fibroblast growth factor receptor like 1)
- BCL2L15 (BCL2 like 15)
- TNIP1 (TNFAIP3 interacting protein 1)
- LRRC3C (leucine rich repeat containing 3C)
- GLS (glutaminase)
- KCP (kielin cysteine rich BMP regulator)
- ANXA6 (annexin A6)
- PPT2 (palmitoyl-protein thioesterase 2)
- PHTF1 (putative homeodomain transcription factor 1)
- GSDMB (gasdermin B)
- ATF6B (activating transcription factor 6 beta)
- KCNN1 (potassium calcium-activated channel subfamily N member 1)
- IRF8 (interferon regulatory factor 8)
- SCAMP2 (secretory carrier membrane protein 2)
- ARPC5 (actin related protein 2/3 complex subunit 5)
- AP4B1 (adaptor related protein complex 4 subunit beta 1)
- TNPO3 (transportin 3)
- ORMDL3 (ORMDL sphingolipid biosynthesis regulator 3)
- RPP14 (ribonuclease P/MRP subunit p14)
- ARRDC2 (arrestin domain containing 2)
- TSPAN33 (tetraspanin 33)
- FAM167A (family with sequence similarity 167 member A)
- LMAN1L (lectin, mannose binding 1 like)
- HIPK1 (homeodomain interacting protein kinase 1)
- RNF5 (ring finger protein 5)
- NOTCH4 (notch receptor 4)
- IFI30 (IFI30 lysosomal thiol reductase)
- DCLRE1B (DNA cross-link repair 1B)
- IL23R (interleukin 23 receptor)
- CPLX3 (complexin 3)
- IL12A (interleukin 12A)
- HLA-DQA2 (major histocompatibility complex, class II, DQ alpha 2)
- PSMD3 (proteasome 26S subunit, non-ATPase 3)
- CSK (C-terminal Src kinase)
- PTPN22 (protein tyrosine phosphatase non-receptor type 22)
- GPSM3 (G protein signaling modulator 3)
- AGER (advanced glycosylation end-product specific receptor)
- ZPBP2 (zona pellucida binding protein 2)
- IRF5 (interferon regulatory factor 5)
- ABHD6 (abhydrolase domain containing 6, acylglycerol lipase)
- POU2F1 (POU class 2 homeobox 1)
- ATP6V1F (ATPase H+ transporting V1 subunit F)
- IDUA (alpha-L-iduronidase)
- FLNB (filamin B)
- ULK3 (unc-51 like kinase 3)
- TSBP1 (testis expressed basic protein 1)
- ATG5 (autophagy related 5)
- CYP1A1 (cytochrome P450 family 1 subfamily A member 1)
- HLA-DPA1 (major histocompatibility complex, class II, DP alpha 1)
- STAT4 (signal transducer and activator of transcription 4)
- IL12RB1 (interleukin 12 receptor subunit beta 1)
- EGFL8 (EGF like domain multiple 8)
- IL12RB2 (interleukin 12 receptor subunit beta 2)
- APOBEC4 (apolipoprotein B mRNA editing enzyme catalytic polypeptide like 4)
- NCF2 (neutrophil cytosolic factor 2)
- HLA-DRB5 (major histocompatibility complex, class II, DR beta 5)
- TMEM175 (transmembrane protein 175)
- FLNC (filamin C)
- GPX3 (glutathione peroxidase 3)
- BRD2 (bromodomain containing 2)
- RGL1 (ral guanine nucleotide dissociation stimulator like 1)
- HLA-DQA1 (major histocompatibility complex, class II, DQ alpha 1)
- BLK (BLK proto-oncogene, Src family tyrosine kinase)

Further genes annotated to more specific terms (1):
- SCHIP1 (schwannomin interacting protein 1)
